Gene set: PHKA1-AS1
Species: Homo sapiens
Database: Enrichr library lncHUB lncRNA Co-Expression
Set type: genes whose expression correlates most with the named gene across public RNA-seq samples
Resource: https://amp.pharm.mssm.edu/lnchub/

Genes (100):
- ACSS3 (acyl-CoA synthetase short chain family member 3)
- ACTRT1 (actin related protein T1)
- AK6 (adenylate kinase 6)
- AMHR2 (anti-Mullerian hormone receptor type 2)
- ANHX (anomalous homeobox)
- APOO (apolipoprotein O)
- ARL13A (ARF like GTPase 13A)
- ASH2L (ASH2 like, histone lysine methyltransferase complex subunit)
- ATP6V1D (ATPase H+ transporting V1 subunit D)
- C13orf42 (chromosome 13 open reading frame 42)
- C4orf51 (chromosome 4 open reading frame 51)
- CAPS2 (calcyphosine 2)
- CETN3 (centrin 3)
- COQ10B (coenzyme Q10B)
- COX17 (cytochrome c oxidase copper chaperone COX17)
- COX7C (cytochrome c oxidase subunit 7C)
- CYP11A1 (cytochrome P450 family 11 subfamily A member 1)
- DEFB115 (defensin beta 115)
- DEFB130B (defensin beta 130B)
- DHX58 (DExH-box helicase 58)
- DNAJC28 (DnaJ heat shock protein family (Hsp40) member C28)
- DPH6 (diphthamine biosynthesis 6)
- EME1 (essential meiotic structure-specific endonuclease 1)
- ETFBKMT (electron transfer flavoprotein subunit beta lysine methyltransferase)
- FAM227B (family with sequence similarity 227 member B)
- FDXR (ferredoxin reductase)
- FUNDC1 (FUN14 domain containing 1)
- GIN1 (gypsy retrotransposon integrase 1)
- GKAP1 (G kinase anchoring protein 1)
- GNRHR (gonadotropin releasing hormone receptor)
- GRAMD1B (GRAM domain containing 1B)
- GSTA3 (glutathione S-transferase alpha 3)
- HDAC8 (histone deacetylase 8)
- HERC5 (HECT and RLD domain containing E3 ubiquitin protein ligase 5)
- ING2 (inhibitor of growth family member 2)
- IQCF5 (IQ motif containing F5)
- ISCU (iron-sulfur cluster assembly enzyme)
- LARP4 (La ribonucleoprotein 4)
- LARP7 (La ribonucleoprotein 7, transcriptional regulator)
- LCA5L (lebercilin LCA5 like)
- MAGEB3 (MAGE family member B3)
- MAGOHB (mago homolog B, exon junction complex subunit)
- MAP3K15 (mitogen-activated protein kinase kinase kinase 15)
- MED7 (mediator complex subunit 7)
- MGARP (mitochondria localized glutamic acid rich protein)
- MOCS2 (molybdenum cofactor synthesis 2)
- MRPL27 (mitochondrial ribosomal protein L27)
- NANOG (Nanog homeobox)
- NCBP2L (nuclear cap binding protein subunit 2 like)
- NDUFA5 (NADH:ubiquinone oxidoreductase subunit A5)
- NDUFC1 (NADH:ubiquinone oxidoreductase subunit C1)
- NKAP (NFKB activating protein)
- OR6C2 (olfactory receptor family 6 subfamily C member 2)
- OR7E24 (olfactory receptor family 7 subfamily E member 24)
- PHC1 (polyhomeotic homolog 1)
- PHKA1 (phosphorylase kinase regulatory subunit alpha 1)
- PIGP (phosphatidylinositol glycan anchor biosynthesis class P)
- PPCDC (phosphopantothenoylcysteine decarboxylase)
- PTS (6-pyruvoyltetrahydropterin synthase)
- RAMAC (RNA guanine-7 methyltransferase activating subunit)
- RBMXL2 (RBMX like 2)
- RBMXL3 (RBMX like 3)
- RFESD (Rieske Fe-S domain containing)
- RNASE11 (ribonuclease A family member 11 (inactive))
- RNF14 (ring finger protein 14)
- SATL1 (spermidine/spermine N1-acetyl transferase like 1)
- SETMAR (SET and mariner transposase domain methyltransferase)
- SH3BGR (SH3 domain binding glutamate rich protein)
- SLIRP (SRA stem-loop interacting RNA binding protein)
- SMIM10L1 (small integral membrane protein 10 like 1)
- SMIM10L2A (small integral membrane protein 10 like 2A)
- SNX24 (sorting nexin 24)
- SOCS4 (suppressor of cytokine signaling 4)
- SOD1 (superoxide dismutase 1)
- SRP19 (signal recognition particle 19)
- STAR (steroidogenic acute regulatory protein)
- SYCP3 (synaptonemal complex protein 3)
- SYNC (syncoilin, intermediate filament protein)
- TBPL2 (TATA-box binding protein like 2)
- THAP6 (THAP domain containing 6)
- THAP9 (THAP domain containing 9)
- TIGD7 (tigger transposable element derived 7)
- TMEM60 (transmembrane protein 60)
- TMEM86A (transmembrane protein 86A)
- TRIML2 (tripartite motif family like 2)
- TSR2 (TSR2 ribosome maturation factor)
- UPRT (uracil phosphoribosyltransferase homolog)
- USP50 (ubiquitin specific peptidase 50)
- UTF1 (undifferentiated embryonic cell transcription factor 1)
- WDR20 (WD repeat domain 20)
- ZCWPW2 (zinc finger CW-type and PWWP domain containing 2)
- ZFAND6 (zinc finger AN1-type containing 6)
- ZNF138 (zinc finger protein 138)
- ZNF140 (zinc finger protein 140)
- ZNF582 (zinc finger protein 582)
- ZNF625 (zinc finger protein 625)
- ZNF676 (zinc finger protein 676)
- ZNF75A (zinc finger protein 75A)
- ZNF891 (zinc finger protein 891)
- ZNF99 (zinc finger protein 99)
